# response to cGMP

Organism: Mus musculus
Source: Gene Ontology annotations
Aspect: biological process
Evidence codes: IEA electronic annotation; ISO sequence orthology; ISS sequence or structural similarity

Any process that results in a change in state or activity of a cell or an organism (in terms of movement, secretion, enzyme production, gene expression, etc.) as a result of a cGMP (cyclic GMP, guanosine 3',5'-cyclophosphate) stimulus.

Genes annotated directly (4):
- Tlr7 (toll-like receptor 7): involved in, ISS; IEA; ISO
- Ren1 (renin 1 structural): involved in, ISO; IEA
- Ren2 (renin 2 tandem duplication of Ren1): involved in, ISO
- Acp2 (acid phosphatase 2, lysosomal): involved in, ISO

Further genes annotated to more specific terms (7):
- Hcn2 (hyperpolarization-activated, cyclic nucleotide-gated K+ 2)
- Pde3a (phosphodiesterase 3A, cGMP inhibited)
- Npr2 (natriuretic peptide receptor 2)
- Pde2a (phosphodiesterase 2A, cGMP-stimulated)
- Hcn4 (hyperpolarization-activated, cyclic nucleotide-gated K+ 4)
- Slc6a4 (solute carrier family 6 (neurotransmitter transporter, serotonin), member 4)
- Rapgef2 (Rap guanine nucleotide exchange factor (GEF) 2)

Identifier: GO:0070305
Synonyms: response to 3',5' cGMP; response to 3',5'-cGMP; response to cyclic GMP; response to guanosine 3',5'-cyclophosphate
Parent terms: is a response to purine-containing compound; is a response to organophosphorus; is a response to oxygen-containing compound
Child terms with annotated genes: cellular response to cGMP (7)
